# positive regulation of nitric oxide biosynthetic process (GO:0045429)

Organism: Homo sapiens
Source: miEAA, GO Annotations mature

microRNAs (6):
- hsa-miR-181a-2-3p
- hsa-miR-99b-3p
- hsa-miR-181b-3p
- hsa-miR-181a-5p
- hsa-miR-181b-5p
- hsa-miR-99b-5p
